Organism: Homo sapiens
Source: DSigDB
Evidence: PubChem bioassay activity

Targets (8):
- MAPK1 (mitogen-activated protein kinase 1): Potency 12.5893 uM; Potency 25.1189 uM
- CYP3A4 (cytochrome P450 family 3 subfamily A member 4): Potency 0.5012 uM; Potency 1.2589 uM
- YES1 (YES proto-oncogene 1, Src family tyrosine kinase): Potency 10.9096 uM
- CYP2C19 (cytochrome P450 family 2 subfamily C member 19): Potency 0.0398 uM
- CYP1A2 (cytochrome P450 family 1 subfamily A member 2)
- SLK (STE20 like kinase)
- CYP2C9 (cytochrome P450 family 2 subfamily C member 9): Potency 1.9953 uM
- TDP1 (tyrosyl-DNA phosphodiesterase 1): Potency 14.9631 uM; Potency 29.8554 uM

Compound: SB 203580
